Organism: Homo sapiens
Source: miEAA, miRPathDB Reactome mature

microRNAs (13):
- hsa-miR-3977
- hsa-miR-346
- hsa-miR-6510-5p
- hsa-miR-34c-3p
- hsa-miR-4465
- hsa-miR-1297
- hsa-miR-5010-3p
- hsa-miR-6505-5p
- hsa-miR-135b-5p
- hsa-miR-4272
- hsa-miR-410-3p
- hsa-miR-3138
- hsa-miR-8068

microRNA set: phosphorylation site mutants of CTNNB1 are not targeted to the proteasome by the destruction complex
